Organism: Gallus gallus
Source: Gene Ontology annotations
Aspect: molecular function
Evidence codes: IEA electronic annotation

Genes annotated directly (1):
- A0A8V1A9M9: enables, IEA

GO term: cobalt ion binding
Binding to a cobalt ion (Co2+).
Identifier: GO:0050897
Synonyms: Co ion binding; cobalt binding
Parent terms: is a transition metal ion binding
